# subapical complex

Organism: Canis lupus familiaris
Source: Gene Ontology annotations
Aspect: cellular component
Evidence codes: IEA electronic annotation

The most apical region of the lateral plasma membrane of an invertebrate epithelial cell. The subapical complex lies above the zonula adherens and the septate junction, and is comparable to the position of the tight junction of vertebrate cells.

Genes annotated directly: part of, IEA (4):
CRB3, CRB1, MPDZ, CRB2

Identifier: GO:0035003
Parent terms: is a plasma membrane protein complex; part of apical junction complex
